GO term: iduronate-2-sulfatase activity
Species: Sus scrofa
Database: Gene Ontology annotations
Description: Catalysis of the hydrolysis of the 2-sulfate groups of the L-iduronate 2-sulfate units of dermatan sulfate, heparan sulfate and heparin.
Identifier: GO:0004423
Synonyms: iduronate-2-sulphatase activity
Parent terms: is a sulfuric ester hydrolase activity
Aspect: molecular function
Evidence codes: IBA biological aspect of ancestor; IEA electronic annotation

Genes annotated directly (1):
- IDS (iduronate 2-sulfatase): enables, IEA; IBA
